Organism: Mus musculus
Source: miEAA, miRTarBase mature

microRNAs (1):
mmu-let-7b-5p

microRNA set: Nr2e1
